Organism: Homo sapiens
Source: Harmonizome dataset Rummagene Transcription Factor Associations 2026
Set type: transcription factor
Association: gene-transcription factor associations from automated text-mining of biomedical literature
Measurement: association by text-mining

Genes (31):
- FSTL3 (follistatin like 3)
- WDR33 (WD repeat domain 33)
- NIN (ninein)
- BCCIP (BRCA2 and CDKN1A interacting protein)
- PSMB7 (proteasome 20S subunit beta 7)
- AP3B1 (adaptor related protein complex 3 subunit beta 1)
- TMOD3 (tropomodulin 3)
- ATAD3A (ATPase family AAA domain containing 3A)
- KAT7 (lysine acetyltransferase 7)
- TPRKB (TP53RK binding protein)
- HSPA14 (heat shock protein family A (Hsp70) member 14)
- ARHGEF2 (Rho/Rac guanine nucleotide exchange factor 2)
- YWHAQ (tyrosine 3-monooxygenase/tryptophan 5-monooxygenase activation protein theta)
- ARFGEF1 (ARF guanine nucleotide exchange factor 1)
- SLC35F5 (solute carrier family 35 member F5)
- WIPF1 (WAS/WASL interacting protein family member 1)
- PEX6 (peroxisomal biogenesis factor 6)
- DDX24 (DEAD-box helicase 24)
- PUS1 (pseudouridine synthase 1)
- DGCR2 (DiGeorge syndrome critical region gene 2)
- ARMC1 (armadillo repeat containing 1)
- LONRF3 (LON peptidase N-terminal domain and ring finger 3)
- DOCK1 (dedicator of cytokinesis 1)
- AVL9 (AVL9 cell migration associated)
- RPS21 (ribosomal protein S21)
- WDR41 (WD repeat domain 41)
- RHOC (ras homolog family member C)
- LAPTM4A (lysosomal protein transmembrane 4 alpha)
- SLBP (stem-loop histone mRNA binding protein)
- HNRNPL (heterogeneous nuclear ribonucleoprotein L)
- RANBP9 (RAN binding protein 9)

Gene set: PMC12103066-FEBS-292-2688-s001.pdf-172-MYBL2_MYBL2
Study: PMC12103066
